Organism: Homo sapiens
Source: Harmonizome dataset GeneRIF Biological Term Annotations
Set type: biological term
Association: gene-biological term associations from literature-supported statements describing functions of genes
Measurement: association by literature curation

Genes (360):
C1D, IGF1R, SKP2, USP9X, JAK3, ABCG2, CDKN2A, HPSE, STK11, NIT1, SEPTIN4, VEGFA, IFNL3, ASXL1, MAP3K11, SLC16A7, MYCN, FOXO3, CNTRL, BAG1, NOTCH1, MIR29B1, CDC7, DPYD, PAX5,
IRF4, ANXA2, IL10, KLK7, MIR29A, ANGPT2, RAC1, B2M, FHIT, ANPEP, GREM1, STK4, IL16, MTOR, CBL, PAX4, RGS1, CDK9, STMN1, PTGS2, CSF1, TLE1, ROR2, CEACAM6, LAPTM5,
RGL4, NTRK3, DHH, CD5, KMT2A, EED, PRDM1, PBK, SERPINE1, SH2B3, PTEN, CXCL8, WFDC2, CD47, SLC16A1, SHH, TERC, TERT, KLK10, PIK3CA, MS4A1, AICDA, IFNA1, TGFB1, IKBKE,
HRAS, RPL13, PGPEP1, MYC, MIR1258, IDH2, GCSAM, REG4, RARA, MMP2, ZMYND11, SPP1, JAK2, CXCL10, HLA-G, FANCG, RALA, NEFL, RCHY1, MTA1, ITLN1, KRAS, NTN1, PARP1, KISS1,
ZNF268, DNMT1, S100A9, PPP2R1A, CTNNA1, SCGB3A1, RGR, EPB41, HDAC3, RASSF2, CD83, MDK, CLDN4, MICB, WT1, IL11, BRAF, MAPK8, MCL1, MAGEA1, HAMP, STAT6, IL7R, SF3B1, MIR182,
ONECUT1, TP73, NFKB1, NPM1, MECOM, YBX1, CD37, LATS2, AKT1, BCL3, RHOBTB2, HLA-E, GZMB, MKI67, NRP1, HIF1A, MUTYH, P2RX5, MIR663A, TET2, CIP2A, PLA2G2A, AKR1C3, HSPA4, MTHFR,
MDM2, DCAF6, HMGB1, TLX3, DLEC1, FCER2, VENTX, MRE11, FSHR, OPCML, FLT3, ID1, LCN2, UCHL1, CCDC26, MAPK1, STAT5B, SUZ12, APC, KDR, DBF4, MNT, IKZF2, CD200, RUNX1T1,
DCK, GNE, CDKN1C, EPHA3, TCIM, GATA2, NQO1, SDHB, PDGFRB, PKN1, MXI1, CT45A1, SPHK2, SERPINF1, NF1, DPP4, FGF2, ENPP2, MSH2, HLA-DOA, ABCA12, TKTL1, RAD51, AMER1, BRINP1,
RGS2, MIR203A, KIT, BCL11B, MITF, IL23A, CYBB, EPCAM, RB1, XRCC1, CCN2, ROR1, RUNX1, MAGEA10, FMNL1, PDE4B, VHL, IGF1, TNF, MICA, HOXA11, TIMP2, SDC1, IL2, MST1R,
EGFR, GNAQ, MAML2, L3MBTL1, ABCB1, COP1, IER3, CEBPA, CXADR, TP53, IRF8, TNFRSF10A, ERBB3, CXCR4, CDC42, MXD1, ZNF521, IDH1, PDRG1, NOG, TYMS, MIR16-1, HOXA10, RBBP8, MIR23A,
YAP1, PTPN22, IL4, EIF4E, FGFR1, BTK, CD28, PDGFRA, RAF1, MIR125B1, MIR15A, MLH1, CTLA4, CYP19A1, MUC16, CHST9, ITIH1, SOX11, NEWENTRY, FOXA2, IL7, SPANXB1, MAPK3, BMAL1, FLI1,
CREB1, CDKN1B, MPO, G6PD, CDK6, BCL10, CD24, TNFSF10, TFRC, IL6, ING1, CD52, TNFRSF10B, TNFAIP3, ANKRD26, CRLS1, ERCC2, WNT1, EZH2, CCND1, CTAGE1, PRDM16, IHH, IRF5, CDX2,
CENPU, ICMT, ATM, TNFSF13B, MKNK1, ETV4, PTK2, ANG, YY1, CXCL12, RGS5, DKK1, MIR129-2, FASLG, IL2RA, POSTN, PIK3R1, NUP98, TLX1, PTPN2, EWSR1, FOSL2, BRCA2, PLAUR, DKK3,
KIR3DL1, IBSP, STAT3, ERH, DHDH, MUC1, NIT2, CD44, ERBB2, BRCA1, TIMP1, MPL, CCN1, ALDH2, KLK5, PEAK1, TRAF3, HRK, BGLAP, TEK, ENG, MSI2, RET, PTPN11, P2RX7,
VEGFC, PECAM1, CYLD, RECK, NHEJ1, IGK, MMP9, JUND, STIL, KLRK1

Gene list: malignancies
